# heme oxygenase (decyclizing) activity (GO:0004392)

Organism: Mus musculus
Source: miEAA, GO Annotations indirect mature

microRNAs (1):
- mmu-miR-24-3p
